Set: schwannoma
Species: Homo sapiens
Database: Harmonizome dataset GeneRIF Biological Term Annotations
Description: A tumor of the peripheral nervous system composed of neoplastic Schwann cells. The vast majority of schwannomas follow a benign clinical course. Only rare cases associated with a malignant clinical course have been reported.. A benign, usually encapsulated slow growing tumor of the peripheral nervous system composed of well differentiated Schwann cells. It recurs infrequently and only rare cases associated with malignant transformation have been reported.|A neoplasm that arises from SCHWANN CELLS of the cranial, peripheral, and autonomic nerves. Clinically, these tumors may present as a cranial neuropathy, abdominal or soft tissue mass, intracranial lesion, or with spinal cord compression. Histologically, these tumors are encapsulated, highly vascular, and composed of a homogenous pattern of biphasic fusiform-shaped cells that may have a palisaded appearance. (From DeVita Jr et al., Cancer: Principles and Practice of Oncology, 5th ed, pp964-5)|A neoplasm that arises from SCHWANN CELLS of the cranial, peripheral, and autonomic nerves. Clinically, these tumors may present as a cranial neuropathy, abdominal or soft tissue mass, intracranial lesion, or with spinal cord compression. Histologically, these tumors are encapsulated, highly vascular, and composed of a homogenous pattern of biphasic fusiform-shaped cells that may have a palisaded appearance (MeSH). (Experimental Factor Ontology, EFO_0000693)
Set type: biological term
Association: gene-biological term associations from literature-supported statements describing functions of genes
Measurement: association by literature curation

Genes (39):
ARHGEF7, AXL, BDNF, BMP2, BMP3, BMP4, BMP5, CALB2, CCND1, CD34, CD44, CLDN1, EGFR, ESR1, EZR, GAS6, GFAP, GNAQ, HGS, IGFBP1, IL17A, JUN, KIT, MAP1LC3A, MAPK8,
MIR21, NF2, PDGFRA, PDGFRB, PTEN, RAC1, RELA, SMARCB1, SOX10, SOX2, SPP1, STAT3, THBD, WT1
